3-hydroxyacyl-CoA dehydratase activity
Saccharomyces cerevisiae S288C, Gene Ontology annotations

Catalysis of the reaction: a 3-hydroxy-fatty acyl-CoA = a (2E)-enoyl-CoA + H2O.

Identifier: GO:0018812
Parent terms: is a enoyl-CoA hydratase activity
Child terms with annotated genes: (2E)-enoyl-CoA hydratase activity (2)
Aspect: molecular function
Evidence codes: IBA biological aspect of ancestor; IMP mutant phenotype; RCA reviewed computational analysis

Genes annotated directly (2):
- FOX2 (bifunctional hydroxyacyl-CoA dehydrogenase/enoyl-CoA hydratase FOX2): enables, RCA (part of carboxylic acid catabolic process; occurs in cytosol; has input water; has input crotonoyl-CoA(4-); has output (S)-3-hydroxybutanoyl-CoA(4-))
- PHS1 (enoyl-CoA hydratase PHS1): enables, IMP PMID:23416297; IBA; RCA (part of carboxylic acid catabolic process; occurs in cytosol; has input water; has input crotonoyl-CoA(4-); has output (S)-3-hydroxybutanoyl-CoA(4-))
